Organism: Homo sapiens
Source: Enrichr library Rummagene transcription factors
Set type: gene sets mined from supplementary tables of open-access papers
Resource: https://rummagene.com/

Genes (28):
IL6ST, CD38, CEBPB, STAT1, SPI1, MT2A, CEBPG, IRF8, STAT2, CD14, IL6, OAS1, IFNAR1, CD34, SOCS1, CEBPZ, ELF1, SOCS3, IL6R, CEBPE, OAS2, CEBPA, KITLG, STAT3, CEBPD,
IRF1, CXCL9, MT1X

Gene list: PMC6819084-elife-47013-supp3.xlsx-S3A-Supplementary Table 3B Human Adaptation Z-Scores For IL6 IL6R CEBP CD34 Myeloid Gene Module CEBPA
Study: PMC6819084
